Organism: Homo sapiens
Source: Enrichr library Rummagene signatures
Set type: gene sets mined from supplementary tables of open-access papers
Resource: https://rummagene.com/

Labelled up (51):
ABCA7, BCL11B, BCL3, CCNL1, CCNL2, CDK11A, CDK11B, CEMIP2, CHD1, CLK1, CSRNP1, CTSG, DACT1, DEFA5, DMTF1, ELANE, FOS, GADD45A, HLA-DRA, IFRD1, IRS2, JUN, JUNB, LIMK2, LYZ,
MED17, MPO, MYB, NFKBIZ, NLRP1, NR4A2, OSM, PER1, PGGHG, PRPF38B, PRRC2C, PRTN3, RSRC2, RSRP1, S100A8, S100A9, S100B, SESN1, SGK1, SOCS1, SRGN, TAMALIN, UBR5, UHRF2, WHAMM,
ZC3H12A

Gene set: PMC4636226-pone.0141171.s004.xls-Genes UP mRNA-Unnamed 27
Study: PMC4636226
